# malate transmembrane transport

Organism: Aspergillus nidulans FGSC A4
Source: Gene Ontology annotations
Aspect: biological process
Evidence codes: IBA biological aspect of ancestor; IEA electronic annotation

A process in which a malate ion is transported across a membrane.

Genes annotated directly (3):
- ANIA_01472 (tellurite-resistance/dicarboxylate transporter family protein): involved in, IEA
- ANIA_06254 (protein dicA): involved in, IBA
- ANIA_07797 (tellurite-resistance/dicarboxylate transporter family protein): involved in, IEA

Identifier: GO:0071423
Synonyms: malate membrane transport; transmembrane malate transport
Parent terms: is a malate transport; is a carboxylic acid transmembrane transport
